Organism: Mus musculus
Source: miEAA, GO Annotations indirect mature

microRNAs (186):
mmu-let-7b-5p, mmu-miR-107-3p, mmu-miR-1187, mmu-miR-1188-5p, mmu-miR-1192, mmu-miR-1195, mmu-miR-1198-5p, mmu-miR-1251-5p, mmu-miR-125b-1-3p, mmu-miR-1264-3p, mmu-miR-126a-3p, mmu-miR-126a-5p, mmu-miR-128-3p, mmu-miR-129-5p, mmu-miR-133a-3p, mmu-miR-133a-5p, mmu-miR-137-3p, mmu-miR-141-3p, mmu-miR-145a-5p, mmu-miR-148a-3p, mmu-miR-149-5p, mmu-miR-155-5p, mmu-miR-15a-5p, mmu-miR-16-5p, mmu-miR-17-5p,
mmu-miR-181a-5p, mmu-miR-181d-5p, mmu-miR-182-5p, mmu-miR-185-5p, mmu-miR-1892, mmu-miR-1894-5p, mmu-miR-18a-5p, mmu-miR-1904, mmu-miR-1931, mmu-miR-193b-3p, mmu-miR-194-5p, mmu-miR-1943-5p, mmu-miR-195a-5p, mmu-miR-1971, mmu-miR-1981-5p, mmu-miR-199a-3p, mmu-miR-199a-5p, mmu-miR-19a-3p, mmu-miR-19b-3p, mmu-miR-200a-3p, mmu-miR-203-5p, mmu-miR-204-5p, mmu-miR-208a-3p, mmu-miR-208a-5p, mmu-miR-208b-3p,
mmu-miR-210-3p, mmu-miR-211-5p, mmu-miR-2136, mmu-miR-214-3p, mmu-miR-219a-5p, mmu-miR-21a-5p, mmu-miR-221-3p, mmu-miR-222-3p, mmu-miR-223-3p, mmu-miR-23a-3p, mmu-miR-23b-3p, mmu-miR-24-3p, mmu-miR-26a-5p, mmu-miR-27a-3p, mmu-miR-27b-3p, mmu-miR-2861, mmu-miR-297b-3p, mmu-miR-29a-3p, mmu-miR-29b-1-5p, mmu-miR-29c-3p, mmu-miR-301b-3p, mmu-miR-3064-5p, mmu-miR-3065-5p, mmu-miR-3076-5p, mmu-miR-3082-3p,
mmu-miR-3082-5p, mmu-miR-3085-3p, mmu-miR-3087-3p, mmu-miR-3089-5p, mmu-miR-3095-5p, mmu-miR-3098-3p, mmu-miR-3099-3p, mmu-miR-30a-5p, mmu-miR-30b-5p, mmu-miR-30c-5p, mmu-miR-30d-5p, mmu-miR-30e-5p, mmu-miR-31-5p, mmu-miR-3105-3p, mmu-miR-3110-5p, mmu-miR-3112-5p, mmu-miR-324-3p, mmu-miR-329-3p, mmu-miR-335-3p, mmu-miR-338-3p, mmu-miR-340-5p, mmu-miR-344d-3p, mmu-miR-344e-3p, mmu-miR-3470a, mmu-miR-3470b,
mmu-miR-3473a, mmu-miR-3473c, mmu-miR-34a-5p, mmu-miR-34b-5p, mmu-miR-34c-5p, mmu-miR-362-3p, mmu-miR-362-5p, mmu-miR-369-3p, mmu-miR-374b-5p, mmu-miR-376b-3p, mmu-miR-384-5p, mmu-miR-3961, mmu-miR-410-3p, mmu-miR-421-5p, mmu-miR-429-3p, mmu-miR-434-3p, mmu-miR-449a-5p, mmu-miR-450b-5p, mmu-miR-452-5p, mmu-miR-455-3p, mmu-miR-466a-3p, mmu-miR-466a-5p, mmu-miR-466d-3p, mmu-miR-466d-5p, mmu-miR-466e-3p,
mmu-miR-466e-5p, mmu-miR-466f-3p, mmu-miR-466h-5p, mmu-miR-466i-3p, mmu-miR-466i-5p, mmu-miR-466j, mmu-miR-466k, mmu-miR-466l-3p, mmu-miR-466l-5p, mmu-miR-466m-3p, mmu-miR-466m-5p, mmu-miR-466n-3p, mmu-miR-466n-5p, mmu-miR-466o-3p, mmu-miR-466p-5p, mmu-miR-466q, mmu-miR-467e-5p, mmu-miR-467f, mmu-miR-467g, mmu-miR-467h, mmu-miR-493-3p, mmu-miR-495-3p, mmu-miR-497a-5p, mmu-miR-499-5p, mmu-miR-503-5p,
mmu-miR-5101, mmu-miR-511-3p, mmu-miR-5120, mmu-miR-5125, mmu-miR-541-5p, mmu-miR-592-5p, mmu-miR-668-3p, mmu-miR-669b-5p, mmu-miR-669c-3p, mmu-miR-669f-3p, mmu-miR-669i, mmu-miR-669j, mmu-miR-669m-3p, mmu-miR-669m-5p, mmu-miR-669n, mmu-miR-675-3p, mmu-miR-679-3p, mmu-miR-680, mmu-miR-690, mmu-miR-692, mmu-miR-6970-3p, mmu-miR-7007-3p, mmu-miR-703, mmu-miR-713, mmu-miR-741-3p,
mmu-miR-758-3p, mmu-miR-759, mmu-miR-7a-5p, mmu-miR-7b-5p, mmu-miR-871-5p, mmu-miR-875-3p, mmu-miR-881-3p, mmu-miR-882, mmu-miR-9-5p, mmu-miR-92a-3p, mmu-miR-96-5p

microRNA set: hemopoiesis (GO:0030097)
